# Appendicitis

Organism: Homo sapiens
Source: DisGeNET, all sources
Class: Disease or Syndrome

Score 0.3 or more (2):
- IL10 (interleukin 10)
- IFNG (interferon gamma)

Score 0.1 to 0.3 (1):
CRP

Score below 0.1, mostly text-mined (80):
- PLA2G15 (phospholipase A2 group XV)
- ACSS2 (acyl-CoA synthetase short chain family member 2)
- ACCS (1-aminocyclopropane-1-carboxylate synthase homolog (inactive))
- ACR (acrosin)
- ALB (albumin)
- HMGB1 (high mobility group box 1)
- IL6 (interleukin 6)
- CXCL8 (C-X-C motif chemokine ligand 8)
- PITX2 (paired like homeodomain 2)
- PTX3 (pentraxin 3)
- TLR4 (toll like receptor 4)
- UCHL1 (ubiquitin C-terminal hydrolase L1)
- LRG1 (leucine rich alpha-2-glycoprotein 1)
- ADM (adrenomedullin)
- AQP1 (aquaporin 1 (Colton blood group))
- AVP (arginine vasopressin)
- CALCA (calcitonin related polypeptide alpha)
- RUNX3 (RUNX family transcription factor 3)
- CD14 (CD14 molecule)
- CDS1 (CDP-diacylglycerol synthase 1)
- CSF3 (colony stimulating factor 3)
- CTLA4 (cytotoxic T-lymphocyte associated protein 4)
- CTSB (cathepsin B)
- DEFB1 (defensin beta 1)
- DEFB4A (defensin beta 4A)
- DMBT1 (deleted in malignant brain tumors 1)
- EDN1 (endothelin 1)
- ELK3 (ETS transcription factor ELK3)
- EPHB1 (EPH receptor B1)
- FLNB (filamin B)
- HTOR (5-hydroxytryptamine (serotonin) oxygenase regulator)
- IL2 (interleukin 2)
- IL3 (interleukin 3)
- IL4 (interleukin 4)
- IL5 (interleukin 5)
- IL6R (interleukin 6 receptor)
- IL9 (interleukin 9)
- IL13 (interleukin 13)
- IL17A (interleukin 17A)
- CXCL10 (C-X-C motif chemokine ligand 10)
- INSRR (insulin receptor related receptor)
- LCN2 (lipocalin 2)
- LEPR (leptin receptor)
- MEFV (MEFV innate immunity regulator, pyrin)
- CXCL9 (C-X-C motif chemokine ligand 9)
- MPO (myeloperoxidase)
- MYD88 (MYD88 innate immune signal transduction adaptor)
- MYH9 (myosin heavy chain 9)
- NAGLU (N-acetyl-alpha-glucosaminidase)
- NHS (NHS actin remodeling regulator)
- SERPINE1 (serpin family E member 1)
- PCYT1A (phosphate cytidylyltransferase 1A, choline)
- PLAU (plasminogen activator, urokinase)
- PLG (plasminogen)
- SAA1 (serum amyloid A1)
- SAA2 (serum amyloid A2)
- SCN7A (sodium voltage-gated channel alpha subunit 7)
- CCL3 (C-C motif chemokine ligand 3)
- CCL22 (C-C motif chemokine ligand 22)
- SELPLG (selectin P ligand)
- SLC6A2 (solute carrier family 6 member 2)
- SOD1 (superoxide dismutase 1)
- TFE3 (transcription factor binding to IGHM enhancer 3)
- TNF (tumor necrosis factor)
- UROD (uroporphyrinogen decarboxylase)
- USO1 (USO1 vesicle transport factor)
- MTA1 (metastasis associated 1)
- NXF1 (nuclear RNA export factor 1)
- MAGED2 (MAGE family member D2)
- SEC14L2 (SEC14 like lipid binding 2)
- SMUG1 (single-strand-selective monofunctional uracil-DNA glycosylase 1)
- ACAD8 (acyl-CoA dehydrogenase family member 8)
- NBAS (NBAS subunit of NRZ tethering complex)
- DEFB103B (defensin beta 103B)
- HAMP (hepcidin antimicrobial peptide)
- NOD2 (nucleotide binding oligomerization domain containing 2)
- IS1 (Adolescent idiopathic scoliosis)
- MUSTN1 (musculoskeletal, embryonic nuclear protein 1)
- DEFB103A (defensin beta 103A)
- DEFB4B (defensin beta 4B)

UMLS: C0003615
